Term: ICD10:Q851
Species: Homo sapiens
Database: DISEASES (Jensen lab), knowledge channel; confidence from 1 to 5

Genes annotated directly (2):
- TSC2 (TSC complex subunit 2): confidence 5, MedlinePlus
- TSC1 (TSC complex subunit 1): confidence 5, MedlinePlus
